# abnormal uterine environment

Organism: Mus musculus
Source: Mouse Genome Informatics, Mammalian Phenotype annotations of single-gene genotypes

anomaly or inability of the uterus to support embryonic development

Genes whose perturbation gives this phenotype (14):
- tp (taupe): tp/tp
- Fut2 (fucosyltransferase 2): Fut2<tm1Sdo>/Fut2<tm1Sdo> PMID:11713270
- Ptgs1 (prostaglandin-endoperoxide synthase 1): Ptgs1<tm1Unc>/Ptgs1<tm1Unc> PMID:8521478
- Arhgdia (Rho GDP dissociation inhibitor alpha): Arhgdia<tm1Ytk>/Arhgdia<tm1Ytk> PMID:10498891
- Prlr (prolactin receptor): Prlr<tm1Cnp>/Prlr<tm1Cnp> PMID:9009200
- Fshr (follicle stimulating hormone receptor): Fshr<tm1Saco>/Fshr<+> PMID:12193578
- Parl (presenilin associated, rhomboid-like): Parl<tm1.1Bdes>/Parl<tm1.1Bdes> PMID:16839884
- Tshr (thyroid stimulating hormone receptor): Tshr<hyt>/Tshr<hyt> PMID:11690529
- Fga (fibrinogen alpha chain): Fga<tm1Jld>/Fga<tm1Jld> PMID:7649481
- Itgb3 (integrin beta 3): Itgb3<tm1Hyn>/Itgb3<tm1Hyn> PMID:9916135
- Cenpb (centromere protein B): Cenpb<tm1Khac>/Cenpb<tm1Khac> PMID:10645947
- Hoxa11 (homeobox A11): Hoxa11<tm1Ssp>/Hoxa11<tm1Ssp> PMID:7789268; Hoxa11<tm1Ssp>/Hoxa11<+> PMID:7789268
- Cbs (cystathionine beta-synthase): Cbs<tm1Unc>/Cbs<tm1Unc> PMID:16984962
- Pgr (progesterone receptor): Pgr<tm1Omc>/Pgr<tm1Omc> PMID:10976068

Further genes annotated to more specific terms (22):
- Wnt6 (WNT family member 6)
- Greb1 (gene regulated by estrogen in breast cancer protein)
- Adgrg6 (adhesion G protein-coupled receptor G6)
- Hmx3 (H6 homeobox 3)
- Lif (leukemia inhibitory factor)
- Src (src proto-oncogene, non-receptor tyrosine kinase)
- Ncoa1 (nuclear receptor coactivator 1)
- Dlgap5 (DLG associated protein 5)
- Fkbp4 (FK506 binding protein 4)
- Il15 (interleukin 15)
- Tlr3 (toll-like receptor 3)
- Fgfr2 (fibroblast growth factor receptor 2)
- Calcrl (calcitonin receptor-like)
- Tcf23 (transcription factor 23)
- Il11ra1 (interleukin 11 receptor subunit alpha 1)
- Adm (adrenomedullin)
- Tyrobp (TYRO protein tyrosine kinase binding protein)
- Prl8a2 (prolactin family 8, subfamily a, member 2)
- Ptgs2 (prostaglandin-endoperoxide synthase 2)
- Anxa7 (annexin A7)
- Ash1l (ASH1 like histone lysine methyltransferase)
- Kdm3b (KDM3B lysine (K)-specific demethylase 3B)

Identifier: MP:0004014
Synonyms: abnormal metral environment
Parent terms: is a abnormal pregnancy
Child terms with annotated genes: abnormal decidualization (18); abnormal uterine receptivity (4); abnormal luminal closure (2); abnormal postimplantation uterine environment (7)
